epicardium morphogenesis
Macaca mulatta, Gene Ontology annotations

The developmental process by which an epicardium is generated and organized.

Identifier: GO:1905223
Synonyms: heart epicardium morphogenesis; visceral serous pericardium of heart morphogenesis; visceral serous pericardium proper morphogenesis
Parent terms: is a anatomical structure morphogenesis
Aspect: biological process
Evidence codes: IEA electronic annotation

Genes annotated directly (2):
- ALPK2 (alpha kinase 2): involved in, IEA
- TGFBR1 (transforming growth factor beta receptor 1): involved in, IEA
